# common atrial chamber endocardial lining

Organism: Mus musculus
Source: Alliance of Genome Resources curated wild-type expression
Aspect: anatomical structure

Genes expressed here (25):
- Aplnr (apelin receptor): (TS15, RNA in situ) PMID:10473142
- Bmx (BMX non-receptor tyrosine kinase): (TS17, RNA in situ) PMID:9323053
- Cdh2 (cadherin 2): (TS16, immunohistochemistry) PMID:21922637
- Cdh5 (cadherin 5): (TS15, immunohistochemistry) PMID:20030844
- Cemip2 (cell migration inducing hyaluronidase 2): (TS15, RNA in situ) PMID:21896629
- Edn1 (endothelin 1): (TS15, RNA in situ) PMID:9449664
- Erg (ETS transcription factor): (TS15, immunohistochemistry) PMID:20030844
- Ets1 (Ets proto-oncogene 1, transcription factor): (TS15, RNA in situ) PMID:19942620
- Hand2 (heart and neural crest derivatives expressed 2): (TS15, RNA in situ) PMID:10393122
- Hey2 (hairy/enhancer-of-split related with YRPW motif 2): (TS15, RNA in situ) PMID:11784028
- Irx5 (Iroquois homeobox 5): (TS15, RNA in situ) PMID:10926765
- Irx6 (Iroquois homeobox 6): (TS17, RNA in situ) PMID:11335133
- Itga6 (integrin alpha 6): (TS15, immunohistochemistry) PMID:9019241
- Kdr (kinase insert domain protein receptor): (TS15, RNA in situ) PMID:20816797; (TS15, immunohistochemistry) PMID:20816797
- Klf13 (Kruppel-like transcription factor 13): (TS17, immunohistochemistry) PMID:17053787
- Npr3 (natriuretic peptide receptor 3): (TS17, knock-in reporter) PMID:27056912; (TS15, knock-in reporter) PMID:27056912
- Nrg1 (neuregulin 1): (TS15, RNA in situ) PMID:14648841
- Nrg2 (neuregulin 2): (TS15, RNA in situ) PMID:9168115
- Or52e19b (olfactory receptor family 52 subfamily E member 19B): (TS15, immunohistochemistry) PMID:26116001
- Pcdh1 (protocadherin 1): (TS16, RNA in situ) PMID:18729229
- Pecam1 (platelet/endothelial cell adhesion molecule 1): (TS15, immunohistochemistry) PMID:12879075; (TS15, immunohistochemistry) PMID:8980224; 4 more
- Ptprm (protein tyrosine phosphatase receptor type M): (TS15, knock-in reporter) PMID:12895029
- Sox9 (SRY (sex determining region Y)-box 9): (TS15, RNA in situ) PMID:9119111
- Tbx20 (T-box 20): (TS17, RNA in situ) PMID:10940636
- Tll1 (tolloid-like): (TS15, RNA in situ) PMID:10331975

Further genes annotated to more specific terms (1):
- Tmsb4x (thymosin, beta 4, X chromosome)

Identifier: EMAPA:16691
Parent terms: is a endocardial lining; part of common atrial chamber
Child terms with annotated genes: common atrial chamber left part endocardial lining (2); left auricular region endocardial lining (1); common atrial chamber right part endocardial lining (2); right auricular region endocardial lining (1)
